IL20 (Homo sapiens): relations recorded in MSigDB transcription factor motif sets

IL20 has its expression controlled by CDC5L; FOXJ2; HNF1A; LEF1; PAX4; TEF; TP53.